# abnormal olfactory placode

Organism: Xenopus laevis
Source: Xenbase phenotype annotations

Abnormality of olfactory placode.

Genes whose perturbation gives this phenotype (1):
- smchd1.L (structural maintenance of chromosomes flexible hinge domain containing 1 L homeolog): mRNA injection PMID:28067911

Identifier: XPO:0100077
Synonyms: abnormality of olfactory placode
